# NONMMUG007466

Organism: Mus musculus
Source: miEAA, NPInter mature

microRNAs (18):
mmu-miR-328-3p mmu-miR-188-5p mmu-miR-299a-5p mmu-miR-652-3p mmu-miR-760-3p mmu-miR-335-5p mmu-miR-670-3p mmu-miR-493-3p mmu-miR-296-5p mmu-miR-135a-5p mmu-miR-135b-5p mmu-miR-744-5p mmu-miR-140-5p mmu-miR-324-5p mmu-miR-325-3p mmu-miR-217-5p mmu-miR-7239-3p mmu-miR-7061-3p
